cerebellum granule cell layer
Mus musculus, Alliance of Genome Resources curated wild-type expression

Identifier: EMAPA:35217
Parent terms: is a cerebellum layer; part of cerebellar cortex
Child terms with annotated genes: cerebellum external granule cell layer (384); cerebellum internal granule cell layer (286); cerebellar glomerulus (2)
Aspect: anatomical structure
Further genes annotated only to more specific terms: 366

Genes expressed here (442):
- Barhl1: (TS28, RNA in situ) PMID:16307728
- Pip5k1c: (TS28, RNA in situ) PMID:15018809
- Pcdha12: (TS28, RNA in situ) PMID:9655502
- Ncs1: (TS28, RNA in situ) PMID:9030700
- Pip5k1b: (TS28, RNA in situ) PMID:15018809
- Elmo3 (engulfment and cell motility 3): (TS28, RNA in situ) PMID:31521773
- Tmem132a: (TS28, RNA in situ) PMID:35690356
- Vezt: (TS28, RNA in situ) PMID:20188128
- Adipor2: (TS28, knock-in reporter)
- Adcy8: (TS28, RNA in situ) PMID:16615126
- Pcdha10 (protocadherin alpha 10): (TS28, RNA in situ) PMID:9655502
- Disc1: (TS28, immunohistochemistry) PMID:15381924; (TS28, RNA in situ) PMID:14960334; 1 more
- Cadm3: (TS28, immunohistochemistry) PMID:15893517; (TS28, RNA in situ) PMID:15893517
- Gsk3b: (TS28, knock-in reporter)
- Chrd: (TS28, RNA in situ) PMID:10767089
- St18: (TS26, RNA in situ) PMID:24214099
- Prkab1: (TS28, immunohistochemistry) PMID:10098881
- Acsl4: (TS28, immunohistochemistry) PMID:10675551; (TS27, immunohistochemistry) PMID:10675551
- Camk1: (TS28, RNA in situ) PMID:17056143
- Cited1: (TS27, RNA in situ) PMID:17047318; (TS28, RNA in situ) PMID:17047318
- Lrrtm3: (TS28, RNA in situ) PMID:12676565
- Ppfia4: (TS28, immunohistochemistry) PMID:21618221
- En2: (TS28, RNA in situ) PMID:2907320; (TS28, RNA in situ) PMID:35690356; 1 more
- Lsamp: (TS28, RNA in situ) PMID:24633737; (TS28, RNA in situ) PMID:9221918
- Pcdhb3: (TS28, RNA in situ) PMID:22969705
- Fgf14: (TS28, RNA in situ) PMID:8790420
- Fzd1: (TS28, knock-in reporter)
- Socs7: (TS28, RNA in situ) PMID:15494444
- Prkar2a: (TS28, RNA in situ) PMID:2619996
- Grin2a: (TS28, RNA in situ) PMID:7518474
- Rara: (TS28, immunohistochemistry) PMID:8174226
- Vamp4: (TS28, immunohistochemistry) PMID:16506193
- Efhc1: (TS28, immunohistochemistry) PMID:20015616
- Sema5a: (TS28, knock-in reporter)
- 4933409K07Rik (RIKEN cDNA 4933409K07 gene): (TS28, RNA in situ) PMID:16901643
- Srgap3 (SLIT-ROBO Rho GTPase activating protein 3): (TS28, RNA in situ) PMID:19137586; (TS27, RNA in situ) PMID:19137586
- Cdk5: (TS28, immunohistochemistry) PMID:10407039
- Slc6a11: (TS28, knock-in reporter)
- Pcdhb19: (TS28, RNA in situ) PMID:22969705
- Slc29a4: (TS28, immunohistochemistry) PMID:17408864; (TS28, RNA in situ) PMID:17408864
- Tardbp: (TS28, knock-in reporter) PMID:20040602
- Ppt1: (TS28, immunohistochemistry) PMID:10611498
- Phf8: (TS28, RNA in situ) PMID:16199551
- Acly: (TS28, knock-in reporter) PMID:14662765
- Rtn4r: (TS28, RNA in situ) PMID:14664809
- Mef2d: (TS28, RNA in situ) PMID:8614558
- Ephb1: (TS28, RNA in situ) PMID:7609620
- Nfia: (TS27, RNA in situ) PMID:9056636; (TS28, RNA in situ) PMID:9056636
- Fgf21: (TS28, RNA in situ) PMID:19544582
- Adcy9: (TS28, RNA in situ) PMID:16615126
- Ppfia3 (protein tyrosine phosphatase, receptor type, f polypeptide (PTPRF), interacting protein (liprin), alpha 3): (TS28, immunohistochemistry) PMID:21618221
- Cspg4: (TS28, immunohistochemistry) PMID:10366628
- Prkcb: (TS28, immunohistochemistry) PMID:16414032; (TS28, immunohistochemistry) PMID:14613966
- Adcy2: (TS28, RNA in situ) PMID:16615126
- Rgmb: (TS28, immunohistochemistry) PMID:23457482; (TS28, RNA in situ) PMID:23457482
- Mtmr2: (TS28, knock-in reporter)
- Parp6: (TS28, RT-PCR) PMID:30995482
- Gpr37: (TS28, knock-in reporter)
- Insm1: (TS26, immunohistochemistry) PMID:23669529
- Snca: (TS28, immunohistochemistry) PMID:19744960
- Dner: (TS28, immunohistochemistry) PMID:11950833
- Reln (reelin): (TS28, RNA in situ) PMID:31521773; (TS28, RNA in situ) PMID:9337136; 1 more
- Pnck: (TS28, RNA in situ) PMID:17056143
- Ndp: (TS28, knock-in reporter) PMID:21055480
- Slc17a5: (TS28, immunohistochemistry) PMID:16023578
- Mmp16: (TS28, knock-in reporter)
- Kmt5b: (TS28, RNA in situ) PMID:36897941
- Cdkl5: (TS28, immunohistochemistry) PMID:18701457
- Ptprs: (TS28, RNA in situ) PMID:9784606
- Chd7: (TS28, RNA in situ) PMID:30277262
- Prrt2: (TS28, RNA in situ) PMID:32891704; (TS28, immunohistochemistry) PMID:32891704
- Cacna1c (calcium channel, voltage-dependent, L type, alpha 1C subunit): (TS28, knock-in reporter)
- Hapln4: (TS28, RNA in situ) PMID:14550776; (TS28, immunohistochemistry) PMID:14550776
- Grm3: (TS28, knock-in reporter)
- Nrxn1: (TS28, immunohistochemistry) PMID:19926856
- Grk5: (TS28, knock-in reporter)
- Hdac1: (TS28, immunohistochemistry) PMID:18651664
- Celsr3: (TS28, RNA in situ) PMID:11850187
- Unc5c: (TS28, RNA in situ) PMID:23457482
- Opalin: (TS28, immunohistochemistry) PMID:18490449
- Rbfox3: (TS27, immunohistochemistry) PMID:1483388; (TS28, immunohistochemistry) PMID:20015616; 4 more
- Ndst1: (TS28, RNA in situ) PMID:15944372
- Nrp2: (TS28, RNA in situ) PMID:20006658
- Ntrk3: (TS28, RNA in situ) PMID:8223273
- Atp1a2: (TS24, RNA in situ) PMID:8203495
- Gfap: (TS28, immunohistochemistry) PMID:15331424
- Matn4: (TS28, immunohistochemistry) PMID:11279097
- Utp3: (TS28, RNA in situ) PMID:11404095
- Tmem50b: (TS28, immunohistochemistry) PMID:18541381
- Neurod1: (TS28, immunohistochemistry) PMID:20667107; (TS28, knock-in reporter) PMID:16368089; 3 more
- Rtn4rl1: (TS28, RNA in situ) PMID:14664809
- Gaa: (TS28, RNA in situ) PMID:10233847
- Acp2: (TS28, RNA in situ) PMID:1506664
- Cyp46a1: (TS28, immunohistochemistry) PMID:18241055
- Phf21a: (TS28, RNA in situ) PMID:22770980
- Tgfbr1: (TS28, knock-in reporter)
- Sema6c: (TS28, knock-in reporter)
- B3galt2: (TS28, knock-in reporter)
- B3galt5 (UDP-Gal:betaGlcNAc beta 1,3-galactosyltransferase, polypeptide 5): (TS28, knock-in reporter)
- Vcan: (TS28, immunohistochemistry) PMID:26385570
- Adcy6: (TS28, RNA in situ) PMID:16615126
- M6pr: (TS25, RNA in situ) PMID:1319896
- Coro1c: (TS28, immunohistochemistry) PMID:15813925
- Slc9a6: (TS28, knock-in reporter)
- Srgap1: (TS27, RNA in situ) PMID:19137586; (TS28, RNA in situ) PMID:19137586
- Mpp4: (TS28, RNA in situ) PMID:12127943
- Hap1: (TS28, RNA in situ) PMID:10713390
- Kcnh7: (TS28, RNA in situ) PMID:14643686
- Tsc22d4: (TS28, RNA in situ) PMID:15895388
- Ppm1f (protein phosphatase 1F (PP2C domain containing)): (TS28, knock-in reporter)
- Sh3gl1: (TS28, RNA in situ) PMID:10816441
- Flt3 (FMS-like tyrosine kinase 3): (TS28, RNA in situ) PMID:7917833
- Ppp2r5b (protein phosphatase 2, regulatory subunit B', beta): (TS28, RNA in situ) PMID:15095873
- Cntn2: (TS28, immunohistochemistry) PMID:21518694
- Hs3st1: (TS28, RNA in situ) PMID:15944372
- Als2: (TS28, immunohistochemistry) PMID:15686953; (TS28, knock-in reporter) PMID:15686953
- Gdi1: (TS27, RNA in situ) PMID:7543319; (TS28, RNA in situ) PMID:7543319
- Sgsm1 (small G protein signaling modulator 1): (TS28, RNA in situ) PMID:17509819
- Cacna2d2: (TS28, RNA in situ) PMID:15331424
- Cplx2: (TS28, immunohistochemistry) PMID:7635198
- Hs6st1: (TS28, RNA in situ) PMID:15944372
- Nav2: (TS27, RNA in situ) PMID:32081718; (TS25, RNA in situ) PMID:32081718; 1 more
- Ercc3: (TS27, RNA in situ) PMID:7805288
- Pcdha5: (TS28, RNA in situ) PMID:9655502
- Prickle1: (TS28, knock-in reporter) PMID:23420014
- Igsf21: (TS28, knock-in reporter) PMID:28864826
- Pcdha4 (protocadherin alpha 4): (TS28, RNA in situ) PMID:9655502
- Slc40a1: (TS28, knock-in reporter)
- Ptprd: (TS28, immunohistochemistry) PMID:27026654; (TS28, RNA in situ) PMID:9784606
- Chst3: (TS28, knock-in reporter)
- Pmm1: (TS28, immunohistochemistry) PMID:16115222
- Lrrtm2: (TS28, RNA in situ) PMID:12676565
- Capn7: (TS28, knock-in reporter)
- Pcdhga12: (TS28, RNA in situ) PMID:15964765
- Lats2: (TS28, knock-in reporter)
- Ank3: (TS28, RT-PCR) PMID:30995482
- Ntrk2: (TS28, RNA in situ) PMID:18760367
- Lnx1: (TS28, RNA in situ) PMID:11922143
- Pcdha6: (TS28, RNA in situ) PMID:9655502
- Gfra4: (TS28, RNA in situ) PMID:10958791
- Mmp24: (TS28, immunohistochemistry) PMID:11714638; (TS28, RNA in situ) PMID:11714638
- Capn5: (TS28, knock-in reporter)
- Celsr2: (TS28, knock-in reporter)
- Kcnip3: (TS28, RNA in situ) PMID:11161465
- Atm: (TS28, RNA in situ) PMID:9697112
- Adam11: (TS28, RNA in situ) PMID:12088751
- Il17b: (TS28, RNA in situ) PMID:11738356
- Prkag2: (TS28, immunohistochemistry) PMID:10098881
- Tpp1: (TS28, knock-in reporter)
- Ssh1: (TS28, RNA in situ) PMID:14531860
- Pcdha11: (TS28, RNA in situ) PMID:9655502
- B3galt1: (TS28, RNA in situ) PMID:12633872; (TS28, immunohistochemistry) PMID:12633872
- Ryr3: (TS28, RNA in situ) PMID:10788707
- Oxr1 (oxidation resistance 1): (TS28, RNA in situ) PMID:26668325
- Fxn: (TS28, RNA in situ) PMID:9241270
- Krit1: (TS28, RNA in situ) PMID:12204286
- Slc6a9: (TS28, knock-in reporter)
- Lrrk2: (TS26, RNA in situ) PMID:20403420; (TS28, RNA in situ) PMID:20403420
- Pphln1: (TS28, knock-in reporter) PMID:19621438
- Sema4f: (TS28, RNA in situ) PMID:21945643
- Socs2: (TS28, RNA in situ) PMID:10867663
- Grin2b: (TS28, RNA in situ) PMID:7518474
- Cbln3: (TS28, RNA in situ) PMID:16930405
- Kcnh2: (TS28, RNA in situ) PMID:14643686
- Phf6: (TS28, immunohistochemistry) PMID:17698420
- Tbc1d24: (TS28, RNA in situ) PMID:26668325
- Gabrb2: (TS28, immunohistochemistry) PMID:10407039
- Gpr19: (TS28, knock-in reporter)
- Pgbd5: (TS28, RNA in situ) PMID:24180413
- Asic1: (TS28, RNA in situ) PMID:9037075
- Tlcd4: (TS28, knock-in reporter) PMID:42087192
- Prkag1: (TS28, immunohistochemistry) PMID:10098881
- Eef2k (eukaryotic elongation factor-2 kinase): (TS28, RNA in situ) PMID:12213630
- Utrn: (TS28, RNA in situ) PMID:7731967
- Tll1 (tolloid-like): (TS28, RNA in situ) PMID:10767089
- Cbln2: (TS28, RNA in situ) PMID:16930405
- Picalm: (TS28, RT-PCR) PMID:30995482
- Crb1: (TS28, RNA in situ) PMID:11744384
- Asic2: (TS28, RNA in situ) PMID:9037075
- Gabrb3: (TS28, immunohistochemistry) PMID:10407039
- Esrrg: (TS28, knock-in reporter)
- Kcnip4: (TS28, RNA in situ) PMID:16112838
- Mir344b: (TS25, RNA in situ) PMID:27034842
- Cbln1: (TS28, RNA in situ) PMID:16930405
- Anxa7: (TS28, immunohistochemistry) PMID:15819996
- H1f10: (TS28, immunohistochemistry) PMID:28766996
- Ppard: (TS28, knock-in reporter)
- Chd8: (TS28, RNA in situ) PMID:30277262
- Atp1a3: (TS24, RNA in situ) PMID:8203495
- Atp10a: (TS28, RNA in situ) PMID:11015572
- Pqbp1: (TS27, RNA in situ) PMID:16190883; (TS28, RNA in situ) PMID:16190883
- Hivep2: (TS28, RNA in situ) PMID:14624490
- Epha2: (TS28, RNA in situ) PMID:7609620
- Dscam: (TS28, RNA in situ) PMID:12051741
- Esrra: (TS28, knock-in reporter)
- Pcdha9 (protocadherin alpha 9): (TS28, RNA in situ) PMID:9655502
- Npc1 (NPC intracellular cholesterol transporter 1): (TS28, RNA in situ) PMID:10936208
- Prkaa2: (TS28, immunohistochemistry) PMID:10098881
- Tenm2: (TS28, RNA in situ) PMID:12915301; (TS28, immunohistochemistry) PMID:12915301
- Thbs3: (TS27, RNA in situ) PMID:8400410
- Atp11a: (TS28, RNA in situ) PMID:11015572
- Prkcq: (TS28, RNA in situ) PMID:11335134
- Uchl1: (TS28, knock-in reporter)
- Syp (synaptophysin): (TS28, immunohistochemistry) PMID:19926856
- Set: (TS28, RNA in situ) PMID:10847589
- Grin2c: (TS27, RNA in situ) PMID:7518474; (TS28, RNA in situ) PMID:7518474
- Lypd1: (TS28, RNA in situ) PMID:16236524
- Sema3f: (TS28, RNA in situ) PMID:20006658
- Pomgnt1: (TS25, RNA in situ) PMID:12670716
- Pcdhb: (TS28, RNA in situ) PMID:22969705
- Kcnj6: (TS28, immunohistochemistry) PMID:23261870
- Ryr2 (ryanodine receptor 2, cardiac): (TS28, RNA in situ) PMID:10788707
- Chd5: (TS28, immunohistochemistry) PMID:24120991
- Pcdha7: (TS28, RNA in situ) PMID:9655502
- Prkn: (TS28, immunohistochemistry) PMID:11675120
- Spire1 (spire type actin nucleation factor 1): (TS28, RNA in situ) PMID:15053972
- Chd2 (chromodomain helicase DNA binding protein 2): (TS28, RNA in situ) PMID:30277262
- Ric8a (RIC8 guanine nucleotide exchange factor A): (TS28, knock-in reporter) PMID:12971991
- Txnl1: (TS28, RNA in situ) PMID:16438969
- Synm: (TS28, immunohistochemistry) PMID:16817202
- Wiz: (TS28, RNA in situ) PMID:9795207
- Lepr: (TS28, RNA in situ) PMID:10854577
- Rack1: (TS28, immunohistochemistry) PMID:16414032
- Dlg1: (TS28, RNA in situ) PMID:18618587
- Adcy5: (TS28, RNA in situ) PMID:16615126
- Rgs4: (TS28, knock-in reporter)
- Dixdc1: (TS28, RNA in situ) PMID:15857680
- Sil1: (TS28, immunohistochemistry) PMID:16282978
- Mapkapk2: (TS28, knock-in reporter)
- Tenm3: (TS28, RNA in situ) PMID:12915301; (TS28, immunohistochemistry) PMID:12915301
- Rogdi: (TS28, RNA in situ) PMID:38172607
- Prkar1a: (TS28, RNA in situ) PMID:2619996
- Gad1: (TS28, knock-in reporter) PMID:23261870; (TS28, RNA in situ) PMID:25322942
- Apc2: (TS28, RNA in situ) PMID:15018807
- Wdr11: (TS28, RNA in situ) PMID:20887964
- Srrm4: (TS28, RNA in situ) PMID:30995482
- Dchs1: (TS28, RNA in situ) PMID:16059920
- Sirt2: (TS28, immunohistochemistry) PMID:21791548
- Prox1 (prospero homeobox 1): (TS27, immunohistochemistry) PMID:17117441; (TS28, immunohistochemistry) PMID:17117441
- Atp9a: (TS28, RNA in situ) PMID:11015572
- Gpr3: (TS28, knock-in reporter)
- Bcan: (TS28, immunohistochemistry) PMID:14550776
- Dyrk1a (dual-specificity tyrosine phosphorylation regulated kinase 1a): (TS28, immunohistochemistry) PMID:9878567
- Etv4: (TS28, RNA in situ) PMID:19544582; (TS24, RNA in situ) PMID:19544582
- Prkar2b: (TS28, RNA in situ) PMID:2619996
- Pcdhb15: (TS28, RNA in situ) PMID:22969705
- Lrrc14 (leucine rich repeat containing 14): (TS28, RNA in situ) PMID:19720120
- Srrm3: (TS28, RNA in situ) PMID:30995482
- Pax6: (TS28, immunohistochemistry) PMID:21518694; (TS26, immunohistochemistry) PMID:38509451
- Phpt1: (TS28, immunohistochemistry) PMID:19396692
- Gnao1: (TS28, immunohistochemistry) PMID:18729205
- Tmeff1: (TS28, RNA in situ) PMID:11025219
- Axl: (TS28, knock-in reporter)
- Fgf18: (TS28, RNA in situ) PMID:19544582
- Rtn1: (TS28, RNA in situ) PMID:14664809
- Pax2 (paired box 2): (TS28, immunohistochemistry) PMID:18522874
- Cadps: (TS28, immunohistochemistry) PMID:16506193
- C030029H13Rik (Riken cDNA C030029H13 gene): (TS28, RNA in situ) PMID:16901643
- Mboat7: (TS26, immunohistochemistry) PMID:23097495
- Gabra4: (TS28, knock-in reporter)
- Kcnq2: (TS28, RNA in situ) PMID:9666519
- Fgf3 (fibroblast growth factor 3): (TS27, RNA in situ) PMID:19544582
- Fgfr1 (fibroblast growth factor receptor 1): (TS28, RNA in situ) PMID:19544582; (TS27, RNA in situ) PMID:19544582
- Pitpnc1: (TS28, RNA in situ) PMID:12562526
- Sorl1: (TS28, RNA in situ) PMID:9726247
- Neto2: (TS26, RNA in situ) PMID:15464227
- Fkbp15: (TS28, RNA in situ) PMID:16756961
- Casp12: (TS28, knock-in reporter)
- Fzd10: (TS28, knock-in reporter)
- Cadps2: (TS28, RNA in situ) PMID:17428348
- Cd99l2: (TS28, RNA in situ) PMID:12706889
- Impact: (TS28, RNA in situ) PMID:9256468
- Sh3gl3: (TS28, RNA in situ) PMID:10816441
- Osbpl6: (TS28, RNA in situ) PMID:30028970
- Grik5: (TS28, knock-in reporter)
- Emg1: (TS28, RNA in situ) PMID:20858271; (TS28, immunohistochemistry) PMID:25708872
- Prkab2: (TS28, immunohistochemistry) PMID:10098881
- Epha7: (TS28, RNA in situ) PMID:8750872; (TS27, RNA in situ) PMID:8750872
- Adgre5: (TS28, knock-in reporter)
- Hs3st4: (TS28, RNA in situ) PMID:15944372
- Adamts4 (ADAM metallopeptidase with thrombospondin type 1 motif 4): (TS28, knock-in reporter)
- Pcdh15: (TS28, RNA in situ) PMID:11429292
- Thbs2 (thrombospondin 2): (TS27, RNA in situ) PMID:8400410
- Ap3b2: (TS28, immunohistochemistry) PMID:7671305
- Ctnnd2: (TS26, RNA in situ) PMID:10753311
- Htr5a: (TS28, knock-in reporter)
- Slc17a7 (solute carrier family 17 (sodium-dependent inorganic phosphate cotransporter), member 7): (TS28, immunohistochemistry) PMID:32891704
- Ddx3x: (TS28, RNA in situ) PMID:8948440
- Pitpnm1: (TS28, RNA in situ) PMID:12562526
- Cbs: (TS28, immunohistochemistry) PMID:12588964
- Mir9-2hg: (TS28, RNA in situ) PMID:25209608
- Ryr1: (TS28, RNA in situ) PMID:10788707
- Grin1: (TS28, RNA in situ) PMID:7518474
- Rbfox1: (TS28, immunohistochemistry) PMID:11471052
- Kndc1: (TS28, RNA in situ) PMID:16099729
- Pikfyve: (TS28, RNA in situ) PMID:15018809
- Fjx1 (four jointed box 1): (TS28, RNA in situ) PMID:16059920
- Atp8a1 (ATPase phospholipid transporting 8A1): (TS28, RNA in situ) PMID:11015572; (TS28, knock-in reporter)
- Rarb: (TS28, immunohistochemistry) PMID:8174226
- Prmt8: (TS28, immunohistochemistry) PMID:19576965
- Trpc4: (TS27, RNA in situ) PMID:17345099
- Tenm1: (TS28, RNA in situ) PMID:12915301; (TS28, immunohistochemistry) PMID:12915301
- Arf1: (TS28, immunohistochemistry) PMID:38227057
- Lmbr1l: (TS28, knock-in reporter)
- Pmm2 (phosphomannomutase 2): (TS28, immunohistochemistry) PMID:16115222
- Gabbr1: (TS28, knock-in reporter)
- Cdh12: (TS28, RNA in situ) PMID:20723620
- Unc5b: (TS28, RNA in situ) PMID:23457482
- Adcy1: (TS28, RNA in situ) PMID:16615126; (TS28, RNA in situ) PMID:15844169
- Fkbp3: (TS27, RNA in situ) PMID:15908283
- Fktn: (TS25, RNA in situ) PMID:12670716
- Pdgfa (platelet derived growth factor, alpha): (TS28, RNA in situ) PMID:1986867
- Ptpro: (TS28, knock-in reporter)
- Mbd5: (TS28, knock-in reporter) PMID:25001218
- Myt1: (TS26, RNA in situ) PMID:24214099
- Pip4k2c: (TS28, RNA in situ) PMID:15018809
- Spire2: (TS28, RNA in situ) PMID:20723621
- Fat2: (TS28, RNA in situ) PMID:16059920
- Pak5: (TS28, RNA in situ) PMID:14517284
- Epha4: (TS28, RNA in situ) PMID:7609620
- Etv5: (TS24, RNA in situ) PMID:19544582; (TS28, RNA in situ) PMID:19544582
- Dact1: (TS28, RNA in situ) PMID:16881060
- Pcdhb22: (TS28, RNA in situ) PMID:22969705
- Vgll3: (TS28, RNA in situ) PMID:19118645
- Ptpru: (TS28, RNA in situ) PMID:9510027
- Jph4: (TS28, RNA in situ) PMID:14559359
- Prkaa1: (TS28, immunohistochemistry) PMID:10098881
- Wasf1: (TS28, RNA in situ) PMID:16723544
- Cep164: (TS28, knock-in reporter) PMID:31990917
- Tom1: (TS28, RNA in situ) PMID:10329004
- Prkaca: (TS28, RNA in situ) PMID:2619996
- Gpr155: (TS28, RNA in situ) PMID:20537985
- Fgf4: (TS28, RNA in situ) PMID:19544582
- Atxn2: (TS28, immunohistochemistry) PMID:9668173
- Elmo2: (TS28, RNA in situ) PMID:31521773
- Ttc3: (TS28, RNA in situ) PMID:10473140
- Otud6b: (TS28, knock-in reporter) PMID:28343629
- Fmr1: (TS28, immunohistochemistry) PMID:19362146
- Pafah1b1: (TS28, RNA in situ) PMID:22522921
- Timeless: (TS28, RNA in situ) PMID:9891984
- Pura: (TS28, immunohistochemistry) PMID:18413649
- Arf3: (TS28, immunohistochemistry) PMID:38227057
- Rest: (TS28, RT-PCR) PMID:30995482
- Mef2a: (TS28, immunohistochemistry) PMID:9013788
- Ntn4: (TS28, RNA in situ) PMID:10940631
- Nfic: (TS27, RNA in situ) PMID:9056636; (TS28, RNA in situ) PMID:9056636
- Tenm4 (teneurin transmembrane protein 4): (TS28, RNA in situ) PMID:12915301; (TS28, immunohistochemistry) PMID:12915301
- Ppp6r3: (TS28, RT-PCR) PMID:30995482
- Ppm1g: (TS28, knock-in reporter)
- Cnp: (TS28, immunohistochemistry) PMID:21791548
- Nfix: (TS27, RNA in situ) PMID:9056636; (TS28, RNA in situ) PMID:9056636
- Ppfia1: (TS28, immunohistochemistry) PMID:21618221
- Sebox: (TS28, RNA in situ) PMID:10922053
- Adam33: (TS28, RNA in situ) PMID:11897009
- Adgrb2: (TS28, knock-in reporter)
- Smn1: (TS28, RNA in situ) PMID:9434164
- Lpar1: (TS28, RNA in situ) PMID:9717712
- Socs1: (TS28, RNA in situ) PMID:10867663
- Calu: (TS28, immunohistochemistry) PMID:22178608
- Ppfia2: (TS28, immunohistochemistry) PMID:21618221
- Wac: (TS28, immunohistochemistry) PMID:37402055
- Dag1: (TS25, RNA in situ) PMID:12670716
- Ogdh: (TS28, RNA in situ) PMID:16901643
- Mecp2: (TS28, RNA in situ) PMID:15780747; (TS28, immunohistochemistry) PMID:18701457; 1 more
- Fam124b: (TS28, immunohistochemistry) PMID:23285124
- Galnt17: (TS28, RNA in situ) PMID:7808217
- Yap1: (TS27, immunohistochemistry) PMID:31586559
- Zbtb18: (TS28, RNA in situ) PMID:17447250
- Cacng3: (TS28, knock-in reporter)
- Hip1r: (TS28, RNA in situ) PMID:24712472
- Fgf1: (TS28, RNA in situ) PMID:19544582
- Dscaml1 (DS cell adhesion molecule like 1): (TS28, RNA in situ) PMID:12051741
- Nkx1-2: (TS28, RNA in situ) PMID:10681422
- Akt2: (TS28, RNA in situ) PMID:9620559
- Trim24: (TS27, RNA in situ) PMID:10525195
- Macf1: (TS28, RT-PCR) PMID:30995482
- Nbn: (TS28, RNA in situ) PMID:10915761
- Jph3: (TS28, RNA in situ) PMID:14559359
- Neo1: (TS28, immunohistochemistry) PMID:23457482; (TS28, RNA in situ) PMID:23457482
- Mir344c (microRNA 344c): (TS25, RNA in situ) PMID:27034842; (TS27, RNA in situ) PMID:27034842; 1 more
- Dip2a: (TS28, knock-in reporter) PMID:26605542
- Gprin1: (TS27, RNA in situ) PMID:18729205; (TS28, RNA in situ) PMID:18729205; 1 more
- Arf2: (TS28, immunohistochemistry) PMID:38227057
- Foxo3: (TS28, RNA in situ) PMID:16326148
- Pip4k2a: (TS28, RNA in situ) PMID:15018809
- Socs3 (suppressor of cytokine signaling 3): (TS28, RNA in situ) PMID:10867663
- Hs3st2: (TS28, RNA in situ) PMID:15944372
- Rtn3: (TS28, RNA in situ) PMID:14664809
- Hmgb1 (high mobility group box 1): (TS28, immunohistochemistry) PMID:12609598; (TS24, immunohistochemistry) PMID:19679874
- Vps13c: (TS28, RT-PCR) PMID:30995482
- Maco1: (TS28, RNA in situ) PMID:15255972
- Atp1a1: (TS24, RNA in situ) PMID:8203495
- Prkar1b: (TS28, RNA in situ) PMID:2619996
- Slc1a3: (TS28, RNA in situ) PMID:8601800
- Ptch2: (TS28, knock-in reporter)
- Ptpn23 (protein tyrosine phosphatase, non-receptor type 23): (TS28, knock-in reporter) PMID:19378249
- Fmn2: (TS28, RNA in situ) PMID:10781961; (TS28, RNA in situ) PMID:15053972; 1 more
- Kcnh6: (TS28, RNA in situ) PMID:14643686
- Rora: (TS28, RNA in situ) PMID:9220474
- Hspa5: (TS28, immunohistochemistry) PMID:16282978
- Wif1: (TS27, RNA in situ) PMID:18586116
- Pip5k1a (phosphatidylinositol-4-phosphate 5-kinase, type 1 alpha): (TS28, RNA in situ) PMID:15018809
- Sh3gl2: (TS28, RNA in situ) PMID:10816441
- Snap47: (TS28, RNA in situ) PMID:16621800
- Calb1: (TS28, immunohistochemistry) PMID:18490449
- Cadm1: (TS28, immunohistochemistry) PMID:15862624
- Cdh22: (TS28, RNA in situ) PMID:20723620
- Bsg: (TS28, RNA in situ) PMID:9572580
- Ckap2l: (TS28, immunohistochemistry) PMID:24260314
- Pip4k2b: (TS28, RNA in situ) PMID:15018809
- Ptprf: (TS28, RNA in situ) PMID:9784606
- Caln1: (TS28, RNA in situ) PMID:11286509
- Erc2 (ELKS/RAB6-interacting/CAST family member 2): (TS28, RT-PCR) PMID:30995482
- Unc5a: (TS28, RNA in situ) PMID:23457482
- Agtpbp1: (TS28, RNA in situ) PMID:16952463
- Cln5: (TS28, RNA in situ) PMID:15207259
- Aass: (TS28, RNA in situ) PMID:11163791
- Fam120a: (TS28, immunohistochemistry) PMID:18413649
- Hdac2: (TS28, immunohistochemistry) PMID:18651664
- Rtn2: (TS28, RNA in situ) PMID:14664809
- Map2k4: (TS28, RNA in situ) PMID:10095085
- Zfhx2os: (TS28, RNA in situ) PMID:16257534
- Uqcrq: (TS28, RNA in situ) PMID:16901643
- Rgma: (TS28, immunohistochemistry) PMID:23457482; (TS28, RNA in situ) PMID:23457482
- Adamts5: (TS28, knock-in reporter)
- Trmt1l: (TS28, knock-in reporter) PMID:17198746
- Gpr85: (TS28, RNA in situ) PMID:15018813
- Pcdhb16: (TS28, immunohistochemistry) PMID:18279309; (TS28, RNA in situ) PMID:22969705
- Pogz: (TS28, immunohistochemistry) PMID:31430754
- Gjc2: (TS28, RNA in situ) PMID:11160382
- Atxn3: (TS28, immunohistochemistry) PMID:15233999
- Pde1b: (TS28, knock-in reporter)
- Rarg (retinoic acid receptor, gamma): (TS28, immunohistochemistry) PMID:8174226
- Fgf9: (TS28, RNA in situ) PMID:19544582
- Plagl1: (TS27, immunohistochemistry) PMID:21592321; (TS28, immunohistochemistry) PMID:21592321
- Psd3 (pleckstrin and Sec7 domain containing 3): (TS28, RNA in situ) PMID:16707115
- Nfib (nuclear factor I/B): (TS27, RNA in situ) PMID:9056636; (TS28, RNA in situ) PMID:9056636
- Fgf6: (TS28, RNA in situ) PMID:19544582
- Prkacb: (TS28, RNA in situ) PMID:2619996
- Tmod1: (TS28, immunohistochemistry) PMID:12799133
- Nos1 (nitric oxide synthase 1, neuronal): (TS28, immunohistochemistry) PMID:23940011
- Bdnf: (TS28, RNA in situ) PMID:18760367
